Set: Obstructive Azoospermia
Species: Homo sapiens
Database: Harmonizome dataset DisGeNET Gene-Disease Associations
Link: https://www.disgenet.org/browser/0/1/0/C4023106
Set type: disease
Association: gene-disease associations curated from genetic association studies
Measurement: genetic association by data aggregation from genome-wide association and other genetic association studies

Genes (67):
- ACE2 (angiotensin converting enzyme 2)
- ADAMTS1 (ADAM metallopeptidase with thrombospondin type 1 motif 1)
- ADAMTS5 (ADAM metallopeptidase with thrombospondin type 1 motif 5)
- ADGRG2 (adhesion G protein-coupled receptor G2)
- AMH (anti-Mullerian hormone)
- AOC1 (amine oxidase copper containing 1)
- AR (androgen receptor)
- BRD2 (bromodomain containing 2)
- CCND1 (cyclin D1)
- CD68 (CD68 molecule)
- CDY2A (chromodomain Y-linked 2A)
- CDY2B (chromodomain Y-linked 2B)
- CFTR (CF transmembrane conductance regulator)
- CLDN10 (claudin 10)
- CLDN11 (claudin 11)
- CLDN2 (claudin 2)
- CLDN4 (claudin 4)
- DDX4 (DEAD-box helicase 4)
- ESX1 (ESX homeobox 1)
- FANCM (FA complementation group M)
- FGF5 (fibroblast growth factor 5)
- GGPS1 (geranylgeranyl diphosphate synthase 1)
- H3-5 (H3.5 histone)
- HSFY1 (heat shock transcription factor Y-linked 1)
- HSFY2 (heat shock transcription factor Y-linked 2)
- ICAM1 (intercellular adhesion molecule 1)
- IGF2 (insulin like growth factor 2)
- INSL3 (insulin like 3)
- KLHL10 (kelch like family member 10)
- LRP6 (LDL receptor related protein 6)
- MEIOB (meiosis specific with OB-fold)
- MGAM (maltase-glucoamylase)
- MLH1 (mutL homolog 1)
- MORC4 (MORC family CW-type zinc finger 4)
- MTHFR (methylenetetrahydrofolate reductase)
- NANOS1 (nanos C2HC-type zinc finger 1)
- NR5A1 (nuclear receptor subfamily 5 group A member 1)
- PRM1 (protamine 1)
- PRM2 (protamine 2)
- RNF14 (ring finger protein 14)
- SEMG1 (semenogelin 1)
- SHBG (sex hormone binding globulin)
- SI (sucrase-isomaltase)
- SLC9A3 (solute carrier family 9 member A3)
- SLC9A4 (solute carrier family 9 member A4)
- SLC9A5 (solute carrier family 9 member A5)
- SLC9A7 (solute carrier family 9 member A7)
- SLC9A8 (solute carrier family 9 member A8)
- SLC9A9 (solute carrier family 9 member A9)
- SOHLH1 (spermatogenesis and oogenesis specific basic helix-loop-helix 1)
- SPEM1 (spermatid maturation 1)
- SRY (sex determining region Y)
- SYCE1 (synaptonemal complex central element protein 1)
- SYCP3 (synaptonemal complex protein 3)
- TAF4B (TATA-box binding protein associated factor 4b)
- TDRD9 (tudor domain containing 9)
- TET1 (tet methylcytosine dioxygenase 1)
- TEX101 (testis expressed 101)
- TEX11 (testis expressed 11)
- TEX14 (testis expressed 14, intercellular bridge forming factor)
- TEX15 (testis expressed 15, meiosis and synapsis associated)
- TGFB1I1 (transforming growth factor beta 1 induced transcript 1)
- TGM4 (transglutaminase 4)
- TIMP1 (TIMP metallopeptidase inhibitor 1)
- USP26 (ubiquitin specific peptidase 26)
- XRCC2 (X-ray repair cross complementing 2)
- ZMYND15 (zinc finger MYND-type containing 15)
